Disease: cone dystrophy
Species: Danio rerio
Database: Alliance of Genome Resources disease annotations
Description: A retinal disease that is characterized by the loss of cone cells, the photoreceptors responsible for both central and color vision.
Identifier: DOID:0050795
Synonyms: retinal cone dystrophy
Parent terms: is a retinal disease
Child terms with annotated genes: cone dystrophy with supernormal rod responses (2); retinal cone dystrophy 4 (2); achromatopsia 6 (2)
Evidence codes: IEA electronic annotation

Associated genes (1):
- yap1 (Yes1 associated transcriptional regulator): implicated via orthology, IEA based on Yap1 (Mmu)

Further genes annotated to more specific terms (6):
- cacna2d4a (calcium voltage-gated channel auxiliary subunit alpha2delta 4a)
- cacna2d4b (calcium voltage-gated channel auxiliary subunit alpha2delta 4b)
- kcnv2a (potassium voltage-gated channel modifier subfamily V member 2a)
- kcnv2b (potassium voltage-gated channel modifier subfamily V member 2b)
- pde6ga (phosphodiesterase 6G, cGMP-specific, rod, gamma, paralog a)
- pde6ha (phosphodiesterase 6H, cGMP-specific, cone, gamma, paralog a)
